Relations of Homo sapiens PLEKHG4B in curated interaction databases, through Pathway Commons

PLEKHG4B interacts with ARHGAP18 (IntAct/BioGRID) [PMID 32203420]; ARHGEF11 (IntAct/BioGRID) [PMID 32203420]; ARHGEF12 (IntAct/BioGRID) [PMID 32203420]; ARHGEF40 (IntAct/BioGRID) [PMID 32203420]; ATP5IF1 (BioGRID) [PMID 32203420]; CAMSAP3 (BioGRID) [PMID 32203420]; CDC42 (BioGRID) [PMID 32203420]; CSTA (IntAct/BioGRID) [PMID 32203420]; CUL3 (BioGRID) [PMID 35563538]; DSG1 (BioGRID) [PMID 32203420]; DUS3L (IntAct/BioGRID) [PMID 32203420]; DYRK1B (BioGRID) [PMID 32203420]; FHL3 (IntAct/BioGRID) [PMID 27107012]; GINS2 (IntAct/BioGRID) [PMID 32203420]; GLRX3 (IntAct/BioGRID) [PMID 27107012]; GNA13 (IntAct) [PMID 32203420]; HNRNPL (BioGRID) [PMID 28611215]; KPNA4 (IntAct/BioGRID) [PMID 35044719]; LYAR (IntAct/BioGRID) [PMID 32203420]; MAP3K7 (IntAct/BioGRID) [PMID 32203420]; MAT2A (BioGRID) [PMID 32203420]; MRPS7 (BioGRID) [PMID 32203420]; NCOR2 (IntAct) [PMID 35044719]; PIK3R1 (BioGRID) [PMID 32203420]; S100A9 (BioGRID) [PMID 32203420].
PLEKHG4B interacts with SNRPE (BioGRID) [PMID 32203420]; SRRM1 (IntAct/BioGRID) [PMID 32203420]; SURF6 (BioGRID) [PMID 32203420]; ZYX (BioGRID) [PMID 32203420].